Organism: Homo sapiens
Source: Harmonizome dataset HMDB Metabolites of Enzymes
Set type: metabolite
Association: protein-metabolite associations by manual literature curation
Measurement: association by literature curation

Genes (37):
ART1, ART3, ART4, ART5, BST1, CD38, CYP2D6, CYP2E1, CYP3A4, LDHA, NAMPT, NNMT, PARP1, PARP10, PARP11, PARP12, PARP14, PARP15, PARP16, PARP2, PARP3, PARP4, PARP6, PARP8, PARP9,
PNP, SIRT1, SIRT2, SIRT3, SIRT4, SIRT5, SIRT6, SIRT7, TIPARP, TNKS, TNKS2, TRPT1

Gene set: Niacinamide
Link: http://www.hmdb.ca/metabolites/HMDB01406
